Set: PIM1
Species: Homo sapiens
Database: Harmonizome dataset KEA Substrates of Kinases
Description: Pim-1 proto-oncogene, serine/threonine kinase. The protein encoded by this gene belongs to the Ser/Thr protein kinase family, and PIM subfamily. This gene is expressed primarily in B-lymphoid and myeloid cell lines, and is overexpressed in hematopoietic malignancies and in prostate cancer. It plays a role in signal transduction in blood cells, contributing to both cell proliferation and survival, and thus provides a selective advantage in tumorigenesis. Both the human and orthologous mouse genes have been reported to encode two isoforms (with preferential cellular localization) resulting from the use of alternative in-frame translation initiation codons, the upstream non-AUG (CUG) and downstream AUG codons (PMIDs:16186805, 1825810).[provided by RefSeq, Aug 2011] (NCBI Entrez Gene Database, 5292)
Link: http://www.ncbi.nlm.nih.gov/gene/5292
Set type: kinase
Association: substrate-kinase associations from low-throughput or high-throughput phosphoproteomics data
Measurement: association by data aggregation

Genes (20):
CDKN1A, CDC25A, EPHA3, CXCR4, SKP2, CDKN1B, RELA, MYC, POU5F1, H3-4, RUNX3, H3C1, MARK3, PIM1, ABCG2, MDM2, BAD, STK10, FOXO3, MAP3K5
